Organism: Homo sapiens
Source: Enrichr library ARCHS4 TFs Coexp
Set type: genes whose expression correlates most with the named gene across public RNA-seq samples
Resource: http://amp.pharm.mssm.edu/archs4

Genes (299):
DIDO1, FZD7, SYNCRIP, TRAF4, CTD-2325K12.1, NOLC1, SLC38A1, DDX18, GMEB2, XRCC5, UQCC1, HJURP, MAP4K3, NPM3, NUP205, FAM220CP, RP11-1J11.1, FAAH2, ZBTB39, NUP50, NDUFAF5, HASPIN, SSTR3, AC006449.1, NLN,
SALL4, TENT5B, SKA3, GSTT2, LOC440461, GCLC, ROR1, SF3B2, ZNF700, ATF6, AC133141.1, TRAV41, RP11-335G20.7, TCOF1, CNMD, KDM1A, PPM1G, L1TD1, TRIM71, RAN, NANOG, NUP153, RRP1B, ZFP42, UNG,
CDK12, CECR2, CHEK1, SRSF1, ARID3B, SEMA6A, RBM12, VASH2, NUP43, HNRNPF, HHLA1, NLGN4X, GRWD1, TDRP, ANKRD30B, LYAR, SHISAL2B, ATG12, KNOP1, STIM2, JADE1, ETF1, LRP6, PPY2P, SF3A3,
SLC29A1, NPM1, ZNF319, TRIM24, RAB39A, VRTN, TRMT61A, ZNF732, RP11-586E1.1, PATZ1, ZNF280B, NKX1-2, ZNF649, PNN, CCDC25, CRAMP1, LMNB1, HEATR5B, RP11-1084J3.3, ZBTB9, ANAPC1, HNRNPA1, ERVMER34-1, SPATA24, MMS19,
TIMELESS, BTD, RP11-708H21.1, PCNA, CTD-2192J16.20, CSGALNACT1, DSCC1, PODXL, ZSCAN10, E2F3, SYT6, RCC2, ZCCHC14, POU5F1, RTN4R, AMD1P3, HNRNPAB, XPO5, CAD, DNMT3B, APELA, SAP130, MAGOH, HNRNPC, TCF3,
PRUNE1P1, PARP1, PPIL1, RTP1, NFE2L3, SFPQ, RP4-740C4.5, AKIRIN1, WDR77, GJC3, SYT16, TSR1, CHAF1A, HNRNPD, FXYD2, OR2A20P, TAS2R3, PPIAP30, SF3B3, ANKRD18CP, GUF1, TPCN2, RP11-2H8.4, TMEM8B, IPO5,
KRT8P15, TRBJ1-1, AC006449.2, SNTG2, CA8, BSN, CDC25A, PHC1, SRSF2, SEPHS1, NKX2-2, SLC7A3, USP48, GTF3C4, AIG1, KCNA5, EGR4, DCP2, DAZAP1, GTF2H4, EPHA1, RFWD3, PSME3, NOP2, PTBP1,
KPNB1, TICRR, JARID2, USP44, GPR155, PPP2R2A, ZBTB14, HNRNPM, RFC1, NUDT21, UBR5, PHAF1, CADPS, SMARCC1, DHX36, LIN28A, CEBPZ, SINHCAF, RALYL, MTCO1P28, EXOSC9, CRIPTO, POLR3G, PPP4R3A, SSB,
WDHD1, RP11-344H11.5, APMAP, TRA2B, TGS1, HNRNPA2B1, CYP2S1, ZNF687, SPCS2P3, PINX1, OR10V3P, AC017078.1, ZBTB2, RP11-144O23.8, AEN, ZNF547, UGT8, MBOAT4, HNRNPR, RBPMS2, MSH6, CAMKMT, PAICS, KRT18P52, CLDN6,
MSH2, STARD7, ERCC2, ZBTB24, ZBTB12, MANBA, TAF4B, RP11-240B13.2, SLC4A9, RAVER2, RBMX, PCSK2, SALL2, SLC16A1, PPRC1, HSP90AB1, MPRIPP1, MCM6, PA2G4, SRMP2, RP11-956A19.1, UGP2, PLAA, SPINDOC, SUPT16H,
PDCD11, SIMC1, PBX3, PRSS50, FBH1, CHD4, ILF3, KHDC4, C13orf42, IGF2BP3, HEATR1, KLRA1P, MAT2A, DPPA4, BRIX1, URB2, ZIC5, GSTT2B, TERF1, XPO1, KDM2B, TMPO, AQR, TNPO3, GNL2,
IDH1, PPP1CC, DHX9, RPS3AP15, PSIP1, PPY, LDHAP4, HAPLN3, IGF2BP1, DDX21, FAM50B, KDM4A, ABHD12B, G3BP1, RRAS2, BRD4, SERBP1, FTH1P24, DENND11, TXLNGY, MED22, SFRP2, TMED6, RPS12P2

Gene list: ZNF202 human tf ARCHS4 coexpression
